# mmu-miR-542-3p

Organism: Mus musculus
Source: RegNetwork

Targets (390):
1700018B08Rik, 1700048O20Rik, 4930519F16Rik, Accsl, Adam22, Adamts9, Adm, Adnp2, Aggf1, Ago4, Ahcy, Aifm3, Aip, Alcam, Alx1, Angpt2, Ankrd28, Aox1, Ap3d1, Apbb2, Apoa4, Ar, Areg, Arhgap5, Arhgef26,
Arhgef9, Arl2, Arpc1a, Asxl2, Atg101, Atxn1, B2m, B3galnt2, B4galt6, Bach2, Bag4, BC032203, Bcam, Bcl11a, Bcl11b, Bicd2, Blmh, Bptf, Brk1, Btaf1, Btg1, C77370, Ca10, Cacna1d, Cacna1s,
Cadm3, Calm1, Carmil3, Cbx5, Cd200l1, Cd40lg, Cdc14a, Cdk17, Cdx2, Cep15, Cep57l1, Cep70, Chmp4b, Chst15, Cilp, Clec4f, Cnnm1, Cnnm4, Col11a2, Cops2, Coq2, Cox7b, Creb1, Cryzl1, Csde1,
Csrnp3, Cst8, Cstf3, Dbc1, Dcbld2, Dclre1a, Dctn4, Ddx25, Dgat2l6, Dip2b, Dip2c, Dipk2a, Dmac1, Dnajb5, Dock5, Dock7, Dpysl2, Dync2i1, Edem3, Eef1a1, Efna5, Eif4e2, Elavl2, Elovl1, Elovl7,
Elp4, Eno1, Eno1b, Epb41l1, Ercc8, Ergic1, Fbxl20, Fbxl4, Fbxo4, Fbxo9, Fbxw11, Fbxw22, Fezf2, Fhod3, Fkbp1b, Fkbp5, Flrt3, Fmn1, Fndc3a, Fndc3b, Fndc7, Foxk2, Frmd4a, Fyttd1, Gabarap,
Gad2, Galnt18, Gdnf, Gemin4, Gldc, Glg1, Gm5766, Gmfb, Gpd1, Gpr150, Gprin1, Gria4, Grm5, Grm7, Grsf1, H2bc8, Hand2, Hax1, Hif1an, Hmgb1, Hnrnpu, Hook2, Hoxd4, Hs2st1, Hyal2,
Igfbp6, Il33, Ilk, Inpp4a, Ints2, Irag1, Irx2, Itpr1, Iyd, Jade2, Jak1, Josd1, Kat6b, Kcmf1, Kcna1, Kcne4, Kcnmb1, Kdm5b, Klhl14, Kmt2e, Kmt5a, Krt4, Krtap6-1, Lamp2, Letmd1,
Lhx8, Lhx9, Lin7b, Lingo2, Lman2l, Lpin1, Lpp, Lrrc4c, Lrrc56, Lrrc57, Lrrc59, Lsamp, Lsm1, Lsm11, Lurap1l, Lyrm4, Lysmd4, Macroh2a1, Maf1, Magea10, Map4k3, Map4k4, Mapre2, Mccc2, Mctp2,
Med13, Mef2c, Meis1, Mfsd2a, Mia2, Mindy2, Mllt3, Mmadhc, Mmrn1, Mrps30, Msh6, Msn, Mtpap, Mtpn, Myh9, Myl12b, Mylip, Myt1l, Naa15, Nagpa, Nav1, Nbeal1, Nebl, Nf2, Nhsl2,
Nin, Nln, Nmb, Nova1, Npy1r, Nr4a1, Nrl, Nrxn3, Ntrk2, Nufip2, Nxf1, Onecut2, Oprd1, Oser1, Paip2, Pank3, Pcdh17, Pcdh8, Pcif1, Pcna, Pcnx1, Pcolce2, Pdzd2, Peli2, Pex7,
Phf1, Pianp, Pigh, Pim1, Pip, Plaur, Plekhm3, Pou5f1, Ppm1b, Prima1, Prxl2a, Pten, Ptgr3, Pwwp2a, Pwwp4b, Qrfp, Qrich1, R3hdm2, Rab11a, Rab2a, Rab38, Rabac1, Ramp3, Rap1gap, Rasgef1c,
Rchy1, Rdx, Rfx4, Rgs1, Ric3, Rsbn1, Rtf1, Runx1t1, S100pbp, Scd1, Scg2, Scgn, Scn2a, Scn4a, Sec11a, Sec24b, Sec61a1, Sesn3, Shisal2b, Slain2, Slamf6, Slc16a1, Slc25a36, Slc26a3, Slc33a1,
Slc35f6, Slc39a10, Slc6a6, Slc72a1, Slc7a7, Snx12, Snx31, Sp3, Spag9, Spdl1, Speg, Spidr, Spns3, Spop, Sprr2i, Spsb4, Srsf1, Srsf11, Sspn, Stac2, Stat1, Stc1, Stk3, Sun2, Syncrip,
Synm, Sys1, Syt6, Tank, Tasor, Tbl1xr1, Tbxas1, Tceal5, Tceanc2, Tdrd9, Tet3, Tgfbrap1, Tial1, Tmed7, Tmem107, Tmem134, Tmod2, Tnf, Tpi1, Trak1, Tram1, Trappc8, Trerf1, Trib2, Trim36,
Trip12, Trp63, Trpc2, Trrap, Tsc22d2, Tshz2, Ttll4, Tubb2b, Tut4, U2surp, Ube2d3, Ube2e1, Ube2e2, Uchl1, Unc45b, Unc5c, Usp12, Usp19, Usp37, Utrn, Uts2b, Vapb, Vegfd, Vps25, Vwce,
Wfdc12, Wrnip1, Wtap, Ybx2, Ylpm1, Ypel5, Zbtb43, Zfand3, Zfand6, Zfhx3, Zfhx4, Zfp148, Zfp592, Zfp866, Znhit6
